Gene set: GOBP_REGULATION_OF_TETRAPYRROLE_BIOSYNTHETIC_PROCESS
Species: Homo sapiens
Database: MSigDB 2026.2.Hs, GO biological process
Description: regulation of tetrapyrrole biosynthetic process
Exact source: GO:1901463

Members (5):
- MIMS2 (mitochondrial inner membrane structural 2)
- ABCB10 (ATP binding cassette subfamily B member 10)
- SRRD (SRR1 domain containing)
- ABCB7 (ATP binding cassette subfamily B member 7)
- SLC6A9 (solute carrier family 6 member 9)
